Organism: Homo sapiens
Source: Harmonizome dataset Reactome Pathways
Set type: pathway
Association: protein-pathway associations from curated pathways
Measurement: association by literature curation

Genes (18):
ATP2A1 RFNG ST3GAL3 MFNG ST3GAL6 NOTCH4 NOTCH3 RAB6A ATP2A2 ATP2A3 NOTCH2 TMED2 B4GALT1 NOTCH1 SEL1L FURIN LFNG ST3GAL4

Gene set: Pre-NOTCH Processing in Golgi
Link: http://www.reactome.org/PathwayBrowser/#/R-HSA-1912420
